Organism: Homo sapiens
Source: DSigDB
Evidence: kinase inhibitor profiling, GSK panel

Targets (16):
- AURKA (aurora kinase A): 14.53% of control activity at 1uM
- AURKC (aurora kinase C): 3.2% of control activity at 1uM
- CDK1 (cyclin dependent kinase 1): 7.08% of control activity at 1uM
- CDK2 (cyclin dependent kinase 2): 13.86% of control activity at 1uM; 6.01% of control activity at 1uM
- CDK3 (cyclin dependent kinase 3): 14.37% of control activity at 1uM
- CDK4 (cyclin dependent kinase 4): 14.28% of control activity at 1uM
- CDK5 (cyclin dependent kinase 5): 9.6% of control activity at 1uM
- CDK6 (cyclin dependent kinase 6): 14.99% of control activity at 1uM
- CLK2 (CDC like kinase 2): 9.92% of control activity at 0.1uM; 2.38% of control activity at 1uM
- CSF1R (colony stimulating factor 1 receptor): 14.35% of control activity at 1uM
- DYRK1A (dual specificity tyrosine phosphorylation regulated kinase 1A): 12.43% of control activity at 1uM
- DYRK1B (dual specificity tyrosine phosphorylation regulated kinase 1B): 11.07% of control activity at 1uM
- GSK3A (glycogen synthase kinase 3 alpha): 7.51% of control activity at 1uM
- GSK3B (glycogen synthase kinase 3 beta): 8.98% of control activity at 1uM
- HIPK1 (homeodomain interacting protein kinase 1): 13.84% of control activity at 0.1uM; 7.03% of control activity at 1uM
- KIT (KIT proto-oncogene, receptor tyrosine kinase): 5.01% of control activity at 0.1uM; -6.47% of control activity at 1uM; 6.65% of control activity at 1uM

Compound: GW806290X
